tricarboxylic acid metabolic process
Homo sapiens, Harmonizome dataset GO Biological Process Annotations 2015

The chemical reactions and pathways involving dicarboxylic acids, any organic acid containing three carboxyl (COOH) groups or anions (COO-). (Gene Ontology, GO_0072350)

Link: http://amigo.geneontology.org/amigo/term/GO:0072350
Set type: biological process

Genes (37):
ACLY ACO1 ACO2 ASS1 CS DHTKD1 DLAT DLD DLST FH GHR GLUD1 IDH1 IDH2 IDH3A IDH3B IDH3G MDH1 MDH1B MDH2 NNT OGDH OGDHL PDHA1 PDHA2
PDHB SDHA SDHB SDHC SDHD SIRT4 SLC34A1 STAT5A STAT5B SUCLA2 SUCLG1 SUCLG2
